Organism: Homo sapiens
Source: Harmonizome dataset GeneRIF Biological Term Annotations
Set type: biological term
Association: gene-biological term associations from literature-supported statements describing functions of genes
Measurement: association by literature curation

Genes (260):
ABCA4, ABCB1, ADIPOR1, ADIPOR2, ADORA2B, AP3D1, APOE, APP, ASCL1, ATM, ATP2A2, ATR, B2M, BAX, BCL2, BFAR, BIRC3, BIRC5, BLM, BRCA1, BTRC, C12orf42, CACNA1S, CAMK2A, CAMK2B,
CAMK2D, CAMK2G, CAMK4, CANX, CASP3, CCKBR, CCL15, CCL2, CCL22, CCL23, CCR5, CD1D, CD247, CD3D, CD3E, CD3G, CDC45, CDH1, CDH13, CDKN1A, CEBPA, CEBPD, CFTR, CHRM2, CHRNB1,
CHRND, CLTC, CLU, CNR2, COMMD1, CRP, CSF3, CSNK1D, CSNK1E, CTNND1, CTNND2, CX3CL1, CXCR2, CXCR4, CYC1, CYP2C19, CYP2C9, DCK, DDOST, DEGS1, DGKD, DLL1, ECI1, EEF1D, EGFR,
EIF2AK2, EIF2B1, EIF2B2, EIF2B3, EIF2B4, EIF2B5, ELANE, EP300, ERBB2, ERC1, ERCC5, ESR1, F3, FABP2, FADS2, FANCD2, FASLG, FEN1, FLI1, GABRA1, GABRA4, GABRB3, GABRD, GABRG2, GAPDH,
GDF15, GFAP, GLI2, GNAI1, GNAQ, GORAB, GP1BA, GP6, GPRASP1, GRP, GTF2F2P1, GUCY2D, GYPC, GZMM, HBB, HBD, HCCS, HLA-DRB1, HMOX1, HNRNPC, HSD11B2, HSPB1, IFNL3, IGF1, IKBKG,
IL10, IL13, IL36RN, IL4, IL6ST, IRS1, ITGA2B, ITGB3, IVL, JAG1, JUN, KAT2B, LBR, LILRA2, LMBRD1, LMNA, LTA, LTBR, LTF, MAPK1, MAPK12, MAPK13, MAPK14, MAPK3, MAPKAP1,
MAPT, MARCKS, MAX, MET, MGAT1, MGAT3, MICA, MOV10, MUC1, MX1, MYB, MYD88, NANOG, NCALD, NCF2, NFKB1, NOX1, OPRD1, OPRK1, OPRM1, P2RX7, PCDHA1, PCNA, PEA15, PHLPP2,
PIK3CB, PIK3CD, PIK3CG, PLCB2, PLCD1, POLB, POLD1, POLD2, POLD2P1, POLD3, POLD4, POLDIP3, POLE, POLR3H, POMC, PPARA, PPARD, PPARG, PPARGC1A, PPM1D, PPP1R9B, PPP2R5A, PPP2R5D, PRKCA, PRKCB,
PRKCD, PRKCE, PRKCH, PRKCQ, PRKCZ, PRKD1, PRKD2, PRKD3, PRNP, PTCH1, PTGES3, PTGIS, PTGS2, PTH, PTPRD, PTPRF, PTPRS, RASD1, RFC1, RHOA, RIPK4, RPA1, SCD, SCNN1D, SCYL1,
SELP, SFPQ, SLC19A2, SLC40A1, SNCA, SP1, SRC, SRF, STAT3, STAT5A, TAF1A, TCEA1, TERT, TFAM, TNF, TNFSF10, TNNI3, TP53, TP63, TP73, TPH2, TPSD1, TRA, TRD, TRG,
TRIM66, UCP2, UCP3, VAPB, VEGFA, WAS, WNT5A, WRN, XPO1, YWHAZ

Gene set: delta
